Breech Presentation
Rattus norvegicus, Rat Genome Database disease ontology annotations

A malpresentation of the FETUS at near term or during OBSTETRIC LABOR with the fetal cephalic pole in the fundus of the UTERUS. There are three types of breech: the complete breech with flexed hips and knees; the incomplete breech with one or both hips partially or fully extended; the frank breech with flexed hips and extended knees.

Identifier: DOID:9000052
Synonyms: Breech Fetal Presentation; Breech Labor Presentation; Complete Breech; Frank Breech Presentation; Incomplete Breech
Parent terms: is a Obstetric Labor Complications
Evidence codes: ISO sequence orthology

Genes annotated directly (15):
- Gnas (GNAS complex locus): ISO from ClinVar PMID:11600516
- Asxl3 (ASXL transcriptional regulator 3): ISO from ClinVar
- Med12 (mediator complex subunit 12): ISO from ClinVar PMID:25741868
- Hexb (hexosaminidase subunit beta): ISO from ClinVar PMID:25741868
- Cit (citron rho-interacting serine/threonine kinase): ISO from ClinVar PMID:25741868
- Trappc11 (trafficking protein particle complex subunit 11): ISO from ClinVar PMID:25741868
- Col2a1 (collagen type II alpha 1 chain): ISO from ClinVar PMID:25741868
- Scn2a (sodium voltage-gated channel alpha subunit 2): ISO from ClinVar PMID:23935176
- Antxr2 (ANTXR cell adhesion molecule 2): ISO from ClinVar PMID:12973667
- Nadk2 (NAD kinase 2, mitochondrial): ISO from ClinVar PMID:25741868
- Ccdc88c (coiled-coil and HOOK domain protein 88C): ISO from ClinVar PMID:18414213
- Foxp1 (forkhead box P1): ISO from ClinVar PMID:34109629
- Tbck (TBC1 domain containing kinase): ISO from ClinVar PMID:25741868
- Champ1 (chromosome alignment maintaining phosphoprotein 1): ISO from ClinVar
- Mboat7 (membrane bound acylglycerophosphatidylinositol O-acyltransferase MBOAT7): ISO from ClinVar
